GO term: glycerol-3-phosphate dehydrogenase (quinone) activity
Species: Macaca mulatta
Database: Gene Ontology annotations
Description: Catalysis of the reaction: sn-glycerol 3-phosphate + a quinone = glycerone phosphate + a quinol.
Identifier: GO:0004368
Parent terms: is a oxidoreductase activity, acting on the CH-OH group of donors, quinone or similar compound as acceptor
Aspect: molecular function
Evidence codes: IBA biological aspect of ancestor; IEA electronic annotation

Genes annotated directly (1):
- GPD2 (glycerol-3-phosphate dehydrogenase 2): enables, IBA; IEA
